# positive regulation of cellular protein catabolic process

Organism: Mus musculus
Source: miEAA, miRPathDB GO Biological process mature

microRNAs (2):
mmu-miR-1960, mmu-miR-682
